Gene list: EW-1
Species: Homo sapiens
Database: Harmonizome dataset Sanger Dependency Map Cancer Cell Line Proteomics
Link: https://cellmodelpassports.sanger.ac.uk/passports/SIDM00205
Set type: cell line
Association: gene-cell line associations by differential expression of genes across cell lines
Measurement: protein expression by mass spectrometry

Higher abundance (98):
- MORC4 (MORC family CW-type zinc finger 4)
- ALDH7A1 (aldehyde dehydrogenase 7 family member A1)
- JPH1 (junctophilin 1)
- EPB41 (erythrocyte membrane protein band 4.1)
- NOSIP (nitric oxide synthase interacting protein)
- FECH (ferrochelatase)
- TRMT1 (tRNA methyltransferase 1)
- XPOT (exportin for tRNA)
- TUBB6 (tubulin beta 6 class V)
- PBK (PDZ binding kinase)
- RABGAP1 (RAB GTPase activating protein 1)
- CHORDC1 (cysteine and histidine rich domain containing 1)
- ATAD2 (ATPase family AAA domain containing 2)
- GLG1 (golgi glycoprotein 1)
- PRKCB (protein kinase C beta)
- FABP7 (fatty acid binding protein 7)
- DPYSL2 (dihydropyrimidinase like 2)
- PLPP6 (phospholipid phosphatase 6)
- INPP5F (inositol polyphosphate-5-phosphatase F)
- UBE2C (ubiquitin conjugating enzyme E2 C)
- ARHGAP17 (Rho GTPase activating protein 17)
- CBFB (core-binding factor subunit beta)
- RUVBL2 (RuvB like AAA ATPase 2)
- CAPRIN1 (cell cycle associated protein 1)
- CRIP2 (cysteine rich protein 2)
- PRKCI (protein kinase C iota)
- TRUB1 (TruB pseudouridine synthase family member 1)
- HAS1 (hyaluronan synthase 1)
- KATNAL1 (katanin catalytic subunit A1 like 1)
- RUVBL1 (RuvB like AAA ATPase 1)
- TBCC (tubulin folding cofactor C)
- AK6 (adenylate kinase 6)
- BCS1L (BCS1 ubiquinol-cytochrome c reductase complex chaperone)
- USP14 (ubiquitin specific peptidase 14)
- CLUH (CLUH binding protein of NUMT mRNA)
- CARHSP1 (calcium regulated heat stable protein 1)
- BORCS6 (BLOC-1 related complex subunit 6)
- TATDN1 (TatD DNase domain containing 1)
- VCAN (versican)
- FCGRT (Fc gamma receptor and transporter)
- DPH2 (diphthamide biosynthesis 2)
- G3BP2 (G3BP stress granule assembly factor 2)
- EIF2A (eukaryotic translation initiation factor 2A)
- AFF1 (ALF transcription elongation factor 1)
- RTN4RL2 (reticulon 4 receptor like 2)
- FHL2 (four and a half LIM domains 2)
- CCDC86 (coiled-coil domain containing 86)
- RBPMS (RNA binding protein, mRNA processing factor)
- RABL6 (RAB, member RAS oncogene family like 6)
- PDLIM5 (PDZ and LIM domain 5)
- TFG (trafficking from ER to golgi regulator)
- GEMIN8 (gem nuclear organelle associated protein 8)
- VIS1 (viral integration site 1)
- SNX18 (sorting nexin 18)
- POU6F2 (POU class 6 homeobox 2)
- UBQLN1 (ubiquilin 1)
- AMPD2 (adenosine monophosphate deaminase 2)
- PPT2 (palmitoyl-protein thioesterase 2)
- RFC4 (replication factor C subunit 4)
- PUM3 (pumilio RNA binding family member 3)
- ZC3H13 (zinc finger CCCH-type containing 13)
- GMPS (guanosine monophosphate synthase)
- MYO18A (myosin XVIIIA)
- USP13 (ubiquitin specific peptidase 13)
- EIF4EBP1 (eukaryotic translation initiation factor 4E binding protein 1)
- EFNB1 (ephrin B1)
- EIF4G2 (eukaryotic translation initiation factor 4 gamma 2)
- MAPT (microtubule associated protein tau)
- POLR2F (RNA polymerase II, I and III subunit F)
- VPS4A (vacuolar protein sorting 4 homolog A)
- CRYBB1 (crystallin beta B1)
- RB1CC1 (RB1 inducible coiled-coil 1)
- IPO5 (importin 5)
- VPS4B (vacuolar protein sorting 4 homolog B)
- LSM14B (LSM family member 14B)
- MCRIP2 (MAPK regulated corepressor interacting protein 2)
- FTSJ1 (FtsJ RNA 2'-O-methyltransferase 1)
- PCM1 (pericentriolar material 1)
- NAPG (NSF attachment protein gamma)
- CFDP1 (chromatin remodeling protein CFDP1)
- IGDCC4 (immunoglobulin superfamily DCC subclass member 4)
- KRAS (KRas proto-oncogene, GTPase)
- NTMT1 (N-terminal Xaa-Pro-Lys N-methyltransferase 1)
- KDSR (3-ketodihydrosphingosine reductase)
- PHAX (phosphorylated adaptor for RNA export)
- NAA25 (N-alpha-acetyltransferase 25, NatB auxiliary subunit)
- MAP1A (microtubule associated protein 1A)
- DNAJC12 (DnaJ heat shock protein family (Hsp40) member C12)
- PPP4C (protein phosphatase 4 catalytic subunit)
- POP1 (POP1 ribonuclease P/MRP subunit)
- NUBPL (NUBP iron-sulfur cluster assembly factor, mitochondrial)
- WASF1 (WASP family member 1)
- SMC1B (structural maintenance of chromosomes 1B)
- CDC40 (cell division cycle 40)
- PEX6 (peroxisomal biogenesis factor 6)
- ARPIN (actin related protein 2/3 complex inhibitor)
- ARAP1 (ArfGAP with RhoGAP domain, ankyrin repeat and PH domain 1)
- KIFC3 (kinesin family member C3)

Lower abundance (97):
ABHD10, ACSL4, ACSS1, ADAM9, ADPGK, ALB, ANAPC16, AP1M1, ARHGAP30, ARVCF, ATP1B1, BAG5, BMP2K, BPGM, CANT1, CARM1, CD47, CEBPE, CISD2, CPSF1, CUL4B, DECR2, DNM1P26, DPAGT1, DPM1,
DRD2, EHBP1L1, EPHX2, ERLEC1, FLOT1, GALE, GSTA3, HM13, IFI35, IFT20, IKBKB, IKZF1, ITM2B, ITPR3, LAMA5, LNPEP, LOC101927523, MAN2A1, MIER1, MIS18A, MPP7, MPRIP, MPZL1, MRM1, MRPS24,
MVB12B, NFKB2, NLE1, NOC2L, NOL9, OSBPL8, OSTC, PEX11B, PKP2, POMT2, POU3F2, PPP1R21, PRKD2, PROSER2, QRICH1, RAB27A, RAB5C, RAF1, RAP1A, RASSF2, RBM7, SEH1L, SENP1, SESTD1, SHOC2,
SPECC1L, SPTLC2, STEAP3, SUCLG2, SUN5, SYNGR1, TBC1D23, TEX264, TGM2, TMEM126B, TMEM132A, TMEM209, TMEM87A, TRA2A, TRAPPC6A, TRIQK, TRRAP, VKORC1L1, VWA8, WWP2, YAP1, ZNHIT3
